# PMC3500769-srep00875-s3.xls-FOXA1-Time 4 FOXA1

Organism: Homo sapiens
Source: Enrichr library Rummagene transcription factors
Set type: gene sets mined from supplementary tables of open-access papers
Resource: https://rummagene.com/

Genes (112):
RAB22A VAPB PRMT6 LAMC1 INTS2 MFAP4 BCAS3 POLD3 PCSK2 NTNG1 BCL2L15 VMP1 RGS1 ADAMTS20 NCOA3 DENND2C OLFML3 CASQ2 DOK5 TBX2 L3MBTL4 BMP7 USP15 TSHB SIKE1
NEK7 USP6 TUBD1 TRIM37 TEX2 TEX14 MDGA2 PARD6B PTPRT ATP8B4 SYT6 NGF SLC25A24 TRIM33 CSDE1 PMEPA1 PREX1 PTPN22 CA4 RSBN1 ACER3 FANK1 RPS6KB1 FOXA1 BRIP1
USP32 CYP24A1 NRAS SEC22B TSC22D1 TCHHL1 ANP32E CDC27 PDE4DIP AP4B1 NELL1 EYA2 CERS2 DGCR6 PPM1E DGCR6L PCNX4 SYCP1 SKA2 RGS6 ZMYND8 TSHZ2 PECAM1 TBX4 HEATR6
BCAS2 NHLH2 PRIMA1 ZBP1 ARFGEF2 FBXO33 MED13 CDH13 HYDIN CHCT1 RAD51C MC3R RIPOR3 SULF2 ID1 PFDN4 PPM1D NPEPL1 PCF11 TOGARAM1 ZNF217 DMXL2 SLC22A15 CCDC198 DCLRE1B
PDHX VAV3 FOXA2 BCAS1 STX16 FREM2 CFL2 ASTN1 ARPP19 APPBP2 MAF TSPAN2

Study: PMC3500769
